Organism: Mus musculus
Source: MouseCyc, ConsensusPathDB

Genes (6):
- Hkdc1 (hexokinase domain containing 1)
- Hk1 (hexokinase 1)
- Hk3 (hexokinase 3)
- Ltk (leukocyte tyrosine kinase)
- Gpi1 (glucose-6-phosphate isomerase 1)
- Hk2 (hexokinase 2)

Pathway: sucrose degradation
